Set: CBC21 (MLST8)
Species: Homo sapiens
Database: Harmonizome dataset NURSA Protein Complexes
Set type: protein complex
Association: protein-protein complex associations by identification of protein in complex recovered using IP-MS
Measurement: protein complex by immuno-precipitation followed by mass spectrometry

Genes (110):
STRN, NDRG1, PCBP3, EPS15, SEPTIN2, PDXDC1, XPO1, IARS1, TUBB2A, SKP1, MKI67, KIF11, CARMIL1, CEP170, MTOR, DCD, EEF1A2, CAPZA1, EIF4G1, KIF1C, CCT7, CKAP5, YWHAG, CNOT1, HSP90AB1,
HSPA8, NIBAN1, ARHGEF6, TUBB4B, VIM, CCT2, CNOT3, SCRIB, SLIT2, PCBP1, GIT2, PPFIA2, HSP90AA1, WASHC5, SPAG5, IQGAP1, ARCN1, CAPZB, ARHGEF2, YWHAE, TUBB, HSPA5, PATL1, TUBA1C, LRRFIP1,
UBAP2L, EIF4A2, TAGLN2, HSPA2, YWHAQ, ENO1, TAGLN3, STRN3, HSPA1B, RARS1, GIT1, UBA1, HNRNPU, CCT3, ANKRD28, CLASP2, DIAPH3, WASHC2A, USP7, UBA52, TUBB6, FLII, YBX1, ELOB, EEF1G,
S100P, EPRS1, S100A6, MLST8, FNBP4, FASN, EEF1A1, ANXA2, CLTC, WNK1, ARHGEF7, EIF4A1, PCBP2, TUBA3E, DIAPH1, CCT4, DYNLL2, DDX3X, HSD17B10, LARS1, TACC3, MYH9, PFKP, PLIN3, TCP1,
SEPTIN9, LRRFIP2, CCT8, HSPA6, CTTNBP2NL, AKAP13, CIT, YWHAZ, ACTG2, PAK1
